Organism: Danio rerio
Source: FishEnrichr library Phenotype GeneRIF Predicted zscore
Set type: genes predicted for the term from their co-expression with genes already linked to it

Genes (72):
cyp3a65, tm4sf4, cplx2a, crhb, shbg, oxt, mtbl, dhrs9, slc34a2a, prex1, slc2a2, clcn2b, mlc1, pak1, fgf19, gsk3ab, appb, map1b, s100b, park7, chn1, stmn4, st3gal7, gpx4a, ndrg4,
nxph1, cobl, gfi1ab, zbtb4, chd5, appa, dio1, eno2, snap25a, slc1a2b, slco1d1, hsd17b4, scn8aa, gja1b, fabp2, slc17a7a, dio2, aldh8a1, gabrb2a, ttpa, mbpa, cacna1ab, ccdc136b, kif1b, tm4sf5,
cldn15lb, dmxl2, rdh1, diras1a, leg1.1, lurap1, agt, nsfa, soat2, cd36, ihha, cntn1b, sptan1, apc, sema3h, slc4a4a, glra1, vat1, cacng2a, cat, atp6ap2, cdk5r1b

Gene set: endosomal transport
